Organism: Schizosaccharomyces pombe
Source: Gene Ontology annotations
Aspect: biological process
Evidence codes: IC inferred by curator; IEA electronic annotation

Genes annotated directly (3):
- aim22 (lipoate-protein ligase A): involved in, IC; IEA
- lip2 (lipoate-protein ligase): involved in, IEA
- lip5 (lipoic acid synthetase Lip5): involved in, IEA

GO term: protein lipoylation
The lipoylation of peptidyl-lysine to form peptidyl-N6-lipoyl-L-lysine.
Identifier: GO:0009249
Synonyms: peptidyl-lysine lipoylation; protein-lipoic acid cofactor linkage
Parent terms: is a peptidyl-lysine modification; is a protein maturation
